# ZNF623 (zinc finger protein 623)

Organism: Homo sapiens
Source: ChEA3 tissue library, adipose
Content: genes co-expressed with the factor in samples of this tissue

Co-expressed genes (300):
TOGARAM1, ZNF81, BTBD7, DNAJC16, MTAP, ICE1, ZNF555, OTULIN, ZNF587, SPG11, ZNF486, ZBTB24, ZZZ3, KDM5A, PRDM5, DHX8, KIAA0586, SMAD5, ERCC6L2, CPLANE1, GIGYF2, VIRMA, KIDINS220, QSER1, ZDBF2,
ZKSCAN5, NPAT, ZC3H12C, TRPM7, MPHOSPH9, SMCR8, MLH3, ZSCAN25, SETX, BDP1, DIP2B, ZNF549, TRAF6, TEX10, ZNF417, AVL9, REV3L, CCNT1, TMED8, USP45, ZNF134, MCPH1, ZNF776, ZC3HAV1L, THAP6,
TNKS, POFUT3, MSH6, ZNF236, LIN54, TAF2, ZBTB38, ATM, RBM12, PPIP5K2, ZNF264, MCM9, GTF3C4, ZNF780B, TYW5, UTP20, ZNF280C, NF1, TGS1, CYP20A1, FNDC3A, TTC21B, BNC2, PUS7L, ZMYM4,
DZIP3, SLC30A4, ATG2B, ALS2, HEATR1, MTPAP, TCF20, ZNF737, ZNF621, EXOC8, ZNF292, ZNF41, ZNF225, NCOA3, DPY19L3, QTRT2, ALMS1, UBE4A, KIAA0753, MFAP3, SRFBP1, DNAJC13, UGGT2, DOCK7, ZNF354C,
SBNO1, MIA3, ZNF543, ANAPC1, PRKD3, TP53BP1, PHF3, ANKIB1, ZNF619, PLEKHA8, INVS, MTR, ZFYVE26, APPBP2, MED17, ZNF587B, N4BP2, MIB1, ZNF708, ZBED6, JMY, AKAP11, TPR, ZNF197, MDN1,
DST, KLHL11, ZNF451, ZXDB, SKIC3, DENND2C, ZNF773, TRIP11, ZNF616, CEP350, PTCD2, KRABD2, USF3, CAMSAP2, FNDC3B, POGK, GMPS, VPS13B, SPICE1, CLASP1, MED13, ZNF347, XRN1, SLC60A2, ZNF614,
CBX5, DYNC2H1, ZBTB3, RLIM, DIS3, RIMOC1, POLR3A, KIF3A, ZNF175, TCP11L1, TUT4, CHD6, AFF4, TPP2, ZNF585B, ZNF286A, NEK1, ZNF250, ZNF470, ZNF484, TOR1AIP2, ZNF626, ZNF772, APLF, SEC24B,
SLC26A2, XPO4, HELZ, CDK12, RAPGEF6, DPYSL2, ZHX3, KIAA0825, XIAP, RBSN, USP46, INTS2, NIN, TCEANC2, ZNF283, DMXL1, TTC3, CHML, ZCCHC7, RIF1, GPATCH2L, RAB3GAP2, PEAK1, ROBO1, B3GALNT2,
PLEKHA5, ZNF141, CAND1, CARD6, CLCC1, EDRF1, NRDE2, SRD5A1, ZNF841, ITCH, PCM1, EPG5, BRAF, FKTN, AC063976.7, UBR5, UBE3D, CHM, CDC42BPA, SCAI, ZNF714, ASH1L, DCAF17, CLASP2, LATS1,
LRP6, CLOCK, PCDHGB8P, MAML2, BAZ1B, MED13L, RALGAPB, ZNF606, PAXIP1, ZRANB3, TMOD3, EIF4B, PCDHGA8, AQR, PCNX4, LMBR1, SPAST, ARSG, DNAJC10, RAD51B, TTF2, ALG11, PTAR1, ELK4, ZNF639,
BBX, TASOR2, LRRC58, BRWD1, ZNF808, DDHD1, WASHC4, TRIP12, INIP, ARFGEF2, PPP2R3A, RP11-274B21.1, FRS2, EXOSC2, ZNF644, PHF20L1, NUP155, ZBTB39, LIG3, BIRC6, ZNF17, SART3, TADA2A, CDC27, LTN1,
LONP2, ASXL2, GMEB1, ANKRD26, SLK, TMEM67, TMPPE, CEP76, BRAP, PIK3C2A, PPM1D, GSTCD, TSEN2, MTREX, STAM2, MRPS30, CCDC6, PRXL2C, ZNF611, DOCK1, BRWD3, HECTD1, RNF111, PHF20, ZBTB11
